# renal allograft rejection

Organism: Homo sapiens
Source: Harmonizome dataset GAD Gene-Disease Associations
Set type: disease
Association: gene-disease associations curated from genetic association studies
Measurement: genetic association by data aggregation from genome-wide association and other genetic association studies

disease cluster belonging to disease group renal (Genetic Association Database)

Genes (13):
- CCL2 (C-C motif chemokine ligand 2)
- CCR5 (C-C motif chemokine receptor 5)
- FAS (Fas cell surface death receptor)
- ICAM1 (intercellular adhesion molecule 1)
- IFNG (interferon gamma)
- IL10 (interleukin 10)
- IL4 (interleukin 4)
- ITGB3 (integrin subunit beta 3)
- PECAM1 (platelet and endothelial cell adhesion molecule 1)
- SELE (selectin E)
- SELL (selectin L)
- TGFB1 (transforming growth factor beta 1)
- TNF (tumor necrosis factor)
